Organism: Homo sapiens
Source: Rat Genome Database disease ontology annotations
Evidence codes: ISO sequence orthology

Genes annotated directly (1):
- ADK (adenosine kinase): ISO PMID:11997462

Disease: Congenital Visceral Steatosis
Identifier: DOID:9003574
Synonyms: congenital fatty liver disease; fatal neonatal hepatic steatosis; fatty metamorphosis of viscera; white liver disease
Parent terms: is a steatotic liver disease
